GO term: transmembrane transport
Species: Candida albicans SC5314
Database: Gene Ontology annotations
Description: The process in which a solute is transported across a lipid bilayer, from one side of a membrane to the other.
Identifier: GO:0055085
Synonyms: membrane transport
Parent terms: is a transport; is a cellular process
Child terms with annotated genes: sulfite transmembrane transport (2); glycerophosphodiester transmembrane transport (3); amino acid transmembrane transport (41); antimonite transmembrane transport (1); nitrate transmembrane transport (1); nucleotide-sugar transmembrane transport (5); polyol transmembrane transport (2); carbohydrate transmembrane transport (27); monoatomic ion transmembrane transport (71); vacuolar transmembrane transport (8); phosphate ion transmembrane transport (4); vitamin transmembrane transport (3); oligopeptide transmembrane transport (12); RNA import into mitochondrion (1); azole transmembrane transport (4); xenobiotic export from cell (44); cytosol to endoplasmic reticulum transport (2); protein transmembrane transport (40); urea transmembrane transport (5); phytochelatin transmembrane transport (1); ammonium transmembrane transport (4); purine-containing compound transmembrane transport (4); pyrimidine-containing compound transmembrane transport (4); import across plasma membrane (26); export across plasma membrane (49); cytosol to Golgi apparatus transport (1); nucleoside transmembrane transport (2); nucleotide transmembrane transport (3); sulfate transmembrane transport (2); carnitine transmembrane transport (1); carboxylic acid transmembrane transport (30); mitochondrial transmembrane transport (26)
Aspect: biological process
Evidence codes: IBA biological aspect of ancestor; IDA direct assay; IEA electronic annotation; ISS sequence or structural similarity

Genes annotated directly (3):
- CNH1 (Cnh1p): acts upstream of or within, IDA PMID:11932466
- FGR2 (Fgr2p): acts upstream of or within, IEA; ISS PMID:19055746
- MLT1 (Mlt1p): acts upstream of or within, ISS PMID:11929516 | involved in, IBA

Genes annotated directly: acts upstream of or within, IEA (120):
- GPT1 (Gpt1p)
- DIP5 (Dip5p)
- CAALFM_CR01220WA (uncharacterized protein)
- CAALFM_CR07480WA (uncharacterized protein)
- CAALFM_C109470CA (uncharacterized protein)
- CAALFM_C704160WA (uncharacterized protein)
- MIR1 (Mir1p)
- CAALFM_CR10800CA (uncharacterized protein)
- RUT1
- SNQ2 (ATP-binding cassette transporter)
- TOM40 (Tom40p)
- AAP1 (Aap1p)
- PTR2 (Ptr2p)
- CAALFM_CR05480WA (mitochondrial 2-oxodicarboxylate carrier)
- PUT4 (Put4p)
- XUT1 (Xut1p)
- DUR3 (Dur3p)
- CAALFM_C304360WA (uncharacterized protein)
- YMC1 (organic acid transporter)
- CAALFM_C701990CA (uncharacterized protein)
- CAALFM_C404230WA (uncharacterized protein)
- CAALFM_C404250WA (uncharacterized protein)
- LEU5 (coenzyme A transporter)
- ZRT3
- VHT1
- CAALFM_C402510WA (uncharacterized protein)
- CAALFM_C206520CA (thiamine transporter)
- SFC1 (Sfc1p)
- CAALFM_C700630CA (uncharacterized protein)
- ZRC1
- CAALFM_C209510CA (Ca(2+)-binding ATP:ADP antiporter)
- DAL52 (Dal52p)
- CAALFM_C104980CA (uncharacterized protein)
- CAALFM_CR09700WA (uncharacterized protein)
- CAALFM_C100830WA (uncharacterized protein)
- HNM1 (Hnm1p)
- DUR4 (Dur4p)
- CAALFM_C209610WA (NAD+ transporter)
- GEF2 (Gef2p)
- CAALFM_C106510CA (uncharacterized protein)
- BIO5
- MNR2 (putative Mg(2+) transporter)
- CAALFM_C202580WA (uncharacterized protein)
- FCY24 (Fcy24p)
- MRS2 (Mrs2p)
- NHX1 (bifunctional K:H/Na:H antiporter)
- CCH1 (Cch1p)
- CAALFM_C601780CA (uncharacterized protein)
- CAALFM_C106000WA (uncharacterized protein)
- DAL7 (Dal7p)
- CAN1 (Can1p)
- CAALFM_C307850WA (uncharacterized protein)
- LYP1 (Lyp1p)
- DUR7 (Dur7p)
- CAALFM_CR10770WA (uncharacterized protein)
- CAALFM_CR00420WA (uncharacterized protein)
- CAALFM_CR07160CA (uncharacterized protein)
- CAALFM_C200540WA (uncharacterized protein)
- CAALFM_CR06230WA (uncharacterized protein)
- OAC1 (Oac1p)
- CAALFM_C110340WA (uncharacterized protein)
- CAALFM_C701510WA (uncharacterized protein)
- YVC1 (Yvc1p)
- DUR35 (Dur35p)
- MAL31 (maltose permease)
- UGA6 (Uga6p)
- MDL1 (ATP-binding cassette permease)
- PTR22 (Ptr22p)
- DAL8 (Dal8p)
- ARG11 (Arg11p)
- CAALFM_C602650CA (uncharacterized protein)
- JEN2 (Jen2p)
- CAALFM_C113490CA (uncharacterized protein)
- ALR1 (Mg(2+) transporter)
- CAALFM_C701570CA (uncharacterized protein)
- CAALFM_C200550WA (uncharacterized protein)
- NUP (Nupp)
- CAALFM_CR03730CA (uncharacterized protein)
- CAALFM_C202790CA (uncharacterized protein)
- CAALFM_C303230CA (uncharacterized protein)
- ECM3 (putative ATPase)
- YMC2 (Ymc2p)
- CAALFM_C106980CA (uncharacterized protein)
- HUT1 (Hut1p)
- CAALFM_C400820WA (uncharacterized protein)
- DAL4 (allantoin permease)
- CAALFM_C300390WA (Mn(2+) transporter)
- FCY23 (Fcy23p)
- CAN3 (Can3p)
- DUR32 (Dur32p)
- HNM4 (Hnm4p)
- CAALFM_C207580WA (uncharacterized protein)
- PXA1 (ATP-binding cassette long-chain fatty acid transporter)
- GIT2 (Git2p)
- CAALFM_C700380WA (uncharacterized protein)
- TPO5 (Tpo5p)
- CAALFM_C702000CA (uncharacterized protein)
- ZRT101
- CDR11 (Cdr11p)
- CAALFM_C701940CA (pheromone-regulated protein)
- CAALFM_C603540WA (uncharacterized protein)
- CAALFM_C604370WA (uncharacterized protein)
- JEN1 (Jen1p)
- CAALFM_C113130CA (uncharacterized protein)
- TNA1 (Tna1p)
- SSU1 (Ssu1p)
- POR1 (porin)
- CAALFM_CR10640WA (uncharacterized protein)
- AGP2 (Agp2p)
- GNP3 (Gnp3p)
- CAALFM_C204180CA (uncharacterized protein)
- DAL9 (Dal9p)
- CAALFM_C703590CA (uncharacterized protein)
- PHO84 (phosphate transporter)
- CAALFM_C112930CA (uncharacterized protein)
- OPT6 (Opt6p)
- DAL5 (allantoate permease)
- CAALFM_C603390WA (uncharacterized protein)
- PXA2 (ATP-binding cassette long-chain fatty acid transporter)
- MRS4 (Fe(2+) transporter)

Genes annotated directly: acts upstream of or within, IEA | involved in, IBA (13):
CAALFM_CR08200CA, SIT1, CAALFM_C604550CA, PHO91, CAALFM_CR03580CA, HST6, PHO87, CAALFM_C305380WA, YOR1, ATM1, CAALFM_C503480CA, CAALFM_C100310WA, CAALFM_C701880CA

Genes annotated directly: involved in, IBA (39):
- CAALFM_C202570WA (uncharacterized protein)
- FLU1 (Flu1p)
- QDR2 (Qdr2p)
- CAALFM_CR09390CA (uncharacterized protein)
- NAG4 (Nag4p)
- HXT5 (Hxt5p)
- CAALFM_C403700WA (uncharacterized protein)
- ADP1 (putative ATP-dependent permease)
- SPF1 (ion-transporting P-type ATPase)
- QDR1 (multidrug transporter)
- CAALFM_C601400WA (uncharacterized protein)
- GIT1 (Git1p)
- FLC1 (putative flavin adenine dinucleotide transporter)
- HOL4 (Hol4p)
- CAALFM_CR01320CA (uncharacterized protein)
- TPO2 (Tpo2p)
- FLC3 (Flc3p)
- CAALFM_CR09830WA (uncharacterized protein)
- YCF1 (ATP-binding cassette glutathione S-conjugate transporter)
- CAALFM_CR04620CA (uncharacterized protein)
- TPO4 (Tpo4p)
- CAALFM_C406910WA (uncharacterized protein)
- CAALFM_CR01340WA (uncharacterized protein)
- CAALFM_C109210CA (basic amino acid transporter)
- TPO3 (spermine transporter)
- NAG3 (Nag3p)
- CAALFM_C406370CA (uncharacterized protein)
- FLC2 (flavin adenine dinucleotide transporter)
- CAALFM_C601870CA (uncharacterized protein)
- HOL2
- HGT19 (Hgt19p)
- SGE1 (Sge1p)
- CAALFM_C503260CA (uncharacterized protein)
- CAALFM_C303440CA (uncharacterized protein)
- ROA1 (Roa1p)
- CAALFM_C202490CA (putative acid anhydride hydrolase)
- QDR3 (Qdr3p)
- SLY41 (Sly41p)
- CAALFM_C110200CA (uncharacterized protein)

Further genes annotated to more specific terms (192):
AGC1, AGP3, ALP1, ALS3, ARR3, ATO1, ATP1, ATP2, ATP9, AVT4, AVT7, CAALFM_C100460WA, CAALFM_C101750WA, CAALFM_C107210CA, CAALFM_C107820WA, CAALFM_C109220WA, CAALFM_C110710CA, CAALFM_C110750CA, CAALFM_C113280CA, CAALFM_C204500WA, CAALFM_C209280CA, CAALFM_C209590CA, CAALFM_C301680CA, CAALFM_C302620CA, CAALFM_C302870CA,
CAALFM_C303070WA, CAALFM_C303690WA, CAALFM_C305460WA, CAALFM_C306710WA, CAALFM_C306750WA, CAALFM_C400320CA, CAALFM_C400680WA, CAALFM_C402080WA, CAALFM_C403930CA, CAALFM_C404440WA, CAALFM_C404980WA, CAALFM_C405810WA, CAALFM_C406140CA, CAALFM_C406440CA, CAALFM_C406770WA, CAALFM_C500350CA, CAALFM_C501470CA, CAALFM_C503940CA, CAALFM_C601520WA, CAALFM_C602020CA, CAALFM_C602150CA, CAALFM_C604110WA, CAALFM_C700270WA, CAALFM_C700310CA, CAALFM_C702310CA,
CAALFM_CR01490CA, CAALFM_CR04610CA, CAALFM_CR04920WA, CAALFM_CR08610WA, CAN2, CDR1, CDR2, CDR3, CDR4, CNT, CRC1, CSA2, CTP1, CTR1, CTR2, CUP5, DJP1, ENA2, ENA21, FCY2, FCY21, FESUR1, FET3, FET31, FET33,
FET34, FET99, FMP28, FRP1, FTH1, FTH2, FTR1, FTR2, FUR4, GAL1, GAP1, GAP2, GAP4, GAP5, GAP6, GDT1, GIT3, GIT4, GNP1, GNP2, HAK1, HGT1, HGT10, HGT12, HGT13,
HGT14, HGT16, HGT17, HGT18, HGT2, HGT20, HGT3, HGT4, HGT5, HGT6, HGT7, HGT8, HGT9, HIP1, ITR1, KAR2, MDJ2, MDL2, MDR1, MEP1, MEP2, MGE1, MID1, MNN2, MUP1,
NAD4, NAD5, NAG6, NPR1, OPT1, OPT2, OPT3, OPT4, OPT5, OPT7, PAM16, PAM17, PAM18, PET9, PEX1, PEX12, PEX13, PEX14, PEX2, PEX4, PEX5, PEX6, PEX7, PHO89, PMA1,
PMC1, PMR1, PTH1, RIM2, SEC61, SEC62, SKY2, SMF11, SMF12, SMF13, SMF3, SRP54, SSH1, SSY1, STV1, SUL2, TFP1, TIM17, TIM21, TIM23, TIM44, TIM50, TOK1, TOM20, TOM22,
TOM7, TOM70, TRK1, VCX1, VMA10, VMA11, VMA13, VMA2, VMA4, VMA5, VMA6, VMA7, VPH1, VRG4, YEA4, YHM2, ZRT2
